Organism: Bos taurus
Source: Gene Ontology annotations
Aspect: biological process
Evidence codes: IBA biological aspect of ancestor; IEA electronic annotation; ISS sequence or structural similarity

Genes annotated directly (9):
- RAP1B (RAP1B, member of RAS oncogene family): involved in, IEA; ISS; IBA
- RAP2C (RAP2C, member of RAS oncogene family): involved in, IEA; ISS; IBA
- SGSM3 (small G protein signaling modulator 3): involved in, ISS; IEA
- RAP2A (RAP2A, member of RAS oncogene family): involved in, IEA; IBA
- LOC789148 (ras-related protein Rap-1b): involved in, IEA
- RAP2B (RAP2B, member of RAS oncogene family): involved in, IEA
- RAP1A (RAP1A, member of RAS oncogene family): involved in, IEA; ISS; IBA
- A0A3Q1NCE9: involved in, IEA; IBA
- RAPGEF2 (Rap guanine nucleotide exchange factor 2): involved in, ISS; IBA

Genes annotated directly: involved in, IBA (4):
- RAPGEF1 (Rap guanine nucleotide exchange factor 1)
- RAPGEF3 (Rap guanine nucleotide exchange factor 3)
- RAPGEFL1 (Rap guanine nucleotide exchange factor like 1)
- RAPGEF6 (Rap guanine nucleotide exchange factor 6)

GO term: Rap protein signal transduction
An intracellular signaling cassette in which a small monomeric GTPase of the Rap subfamily relays a signal.
Identifier: GO:0032486
Parent terms: is a small GTPase-mediated signal transduction
